Gene list: RPRM
Species: Homo sapiens
Database: Harmonizome dataset Pathway Commons Protein-Protein Interactions
Description: reprimo, TP53 dependent G2 arrest mediator candidate.  (NCBI Entrez Gene Database, 56475)
Link: http://www.ncbi.nlm.nih.gov/gene/56475
Set type: interacting protein
Association: protein-protein associations from low-throughput or high-throughput protein-protein interaction data
Measurement: association by data aggregation

Genes (7):
- CREB3 (cAMP responsive element binding protein 3)
- CUL1 (cullin 1)
- CDK4 (cyclin dependent kinase 4)
- STK32C (serine/threonine kinase 32C)
- MEN1 (menin 1)
- ELAVL1 (ELAV like RNA binding protein 1)
- FBXW11 (F-box and WD repeat domain containing 11)
